Organism: Homo sapiens
Source: Enrichr library Orphanet Augmented 2021
Set type: genes associated with a disease
Resource: http://www.orphadata.org/

Genes (101):
ADGRE3, AGO4, AMY2B, APOBEC3A, AQP9, AVIL, BEST1, C10orf105, C5AR2, CCR3, CEACAM3, CEACAM4, CEP63, CFLAR, CLEC4E, CLEC7A, CMTM2, CSF2RBP1, CSF3R, CSNK1A1L, CXCR1, CXCR2, DAPK2, DGLUCY, EPHB1,
EZH1, FBXL5, FBXO40, FCGR3B, FCN1, FFAR2, FGL2, FLT1P1, FPR1, FPR2, FRY, GLT1D1, GPR155, HDAC4, IFIT1B, IGSF6, INKA2, IRAG1, KCNH7, KCNJ15, KCNJ2, KIAA0513, KY, LILRA2, LILRA5,
LIPN, LOXHD1, LRRC25, LRRC4, LRRK2, MEFV, MEGF9, MNDA, MTCO3P5, MTMR3, MTND4P22, MTND5P24, NCOA1, NHSL2, NLRP12, NLRP9P1, NTNG2, OR10AA1P, OR51R1P, OR52K2, OR52K3P, P2RY13, P2RY14, PADI2, PLIN5,
PLXNC1, PPP1R12B, PYGM, RPH3A, SIGLEC8, SLC11A1, SLC12A6, SLC14A1, SLC24A4, SLC26A8, SLC2A3P2, SLC8A1, SOD2, SPATA20P1, SSH2, STEAP4, SYNE1, TAS2R40, TCP11L2, TECPR2, TMEM252, TREML4, TSPAN16, VNN3P, VPS8,
ZNF333

Gene set: Kyphoscoliosis-lateral tongue atrophy-hereditary spastic paraplegia syndrome ORPHA:496689
